# telencephalon arachnoid mater

Organism: Mus musculus
Source: Alliance of Genome Resources curated wild-type expression
Aspect: anatomical structure

Genes expressed here (3):
- Arx (aristaless related homeobox): (TS26, immunohistochemistry) PMID:12379852
- Gpx7 (glutathione peroxidase 7): (TS23, RNA in situ) PMID:21267068
- Ric8a (RIC8 guanine nucleotide exchange factor A): (TS22, knock-in reporter) PMID:29380551

Identifier: EMAPA:17775
Parent terms: is a forebrain arachnoid mater; part of telencephalon meninges
